GO term: response to tumor cell
Species: Rattus norvegicus
Database: Gene Ontology annotations
Description: Any process that results in a change in state or activity of a cell or an organism (in terms of movement, secretion, enzyme production, gene expression, etc.) as a result of a stimulus from a tumor cell.
Identifier: GO:0002347
Parent terms: is a response to biotic stimulus
Child terms with annotated genes: detection of tumor cell (1); defense response to tumor cell (11); immune response to tumor cell (5); cellular response to tumor cell (4)
Aspect: biological process
Evidence codes: IEP expression pattern; ISO sequence orthology

Genes annotated directly (2):
- Hnmt (histamine N-methyltransferase): involved in, IEP PMID:3111198
- Kctd9 (potassium channel tetramerization domain containing 9): acts upstream of or within, ISO

Further genes annotated to more specific terms (20):
Abi3, Adam15, Crtam, Dapk1, Dlec1, Igfbpl1, Klf4, Laptm5, Mill1, Nkg7, Notch1, Notch2, Plk5, Prdx2, Prf1, Rbms3, Rela, RT1-CE16, Spi1, Txnip
